Disease: familial vesicoureteral reflux
Species: Homo sapiens
Database: GenCC gene-disease validity submissions
Identifier: MONDO:0017329

Genes (3):
- ROBO2 (roundabout guidance receptor 2): supportive (autosomal dominant, Orphanet) PMID:17357069
- SOX17 (SRY-box transcription factor 17): supportive (autosomal dominant, Orphanet) PMID:20960469
- TNXB (tenascin XB): supportive (autosomal dominant, Orphanet) PMID:23620400
